Gene list: Kidney Failure, Chronic
Species: Homo sapiens
Database: Harmonizome dataset CTD Gene-Disease Associations
Link: http://ctdbase.org/detail.go?type=disease&acc=MESH:D007676
Set type: disease
Association: gene-disease associations by manual literature curation
Measurement: association by literature curation

Genes (729):
HMGCR, CYP2B6, CPT1A, HAMP, CCL2, ACAT1, IGF1, ALB, CD68, PAX2, EPO, TNF, ADIPOR1, RELA, PPARA, SCARB1, NGF, MLXIPL, SERPINE1, NCF1, FABP1, ACE, ABCG1, MSR1, CYBB,
RETN, CYBA, HMOX1, CAT, MYH9, FASN, CRP, ABCA1, GUCA2B, CYP2C19, PTGS1, HBEGF, PTGS2, IL6, SREBF2, TGFB1, NFKB1, NOX4, SREBF1, ADIPOQ, BCL2, TIMP2, BAX, VEGFA, AGT,
MMP2, VCAM1, IL1B, CDKN1A, EDN1, DDIT3, NOS3, CD44, IFNG, PPARG, FASLG, REN, TIMP1, CASP3, SLC22A6, NOS2, BCL2L1, FAS, AKT1, MPO, GSK3B, CTNNB1, NPPA, COL3A1, TP53,
IL10, CASP9, FOS, LEP, SPP1, MMP9, BIRC5, CASP8, IL1A, SOD2, NOS1, IL2, COL1A1, ATP2A2, ACTA2, PCNA, SOD1, VIM, FN1, SLC22A9, SLC22A7, CXCL8, EIF4EBP1, MAPK1, JUN,
CCN2, CD36, EGR1, PARP1, NFKBIA, ICAM1, CDK2, MAPK3, NPPB, NR3C1, CCND1, APP, EGF, CTSB, MAPK8, CLU, XDH, NFE2L2, HSPA5, G0S2, DUSP1, NPHS1, SLC22A11, LDLR, BAK1,
MAPK9, F3, CCL3, MMP1, PPARD, H2AX, TOP2A, BAD, ABCC3, CDKN1B, TLR4, TGFBR2, MAPK14, MMP3, ACO2, S100A8, SMAD3, BBC3, ABCC2, MYC, CYP3A4, RB1, GPX1, ABCC1, MYH6,
APOB, BCL2L11, IL4, CYCS, HSPA1A, HSPB1, NRF1, KDR, SLC22A1, ABCB1, BID, MMP14, SMAD7, IKBKB, MMP13, GADD45A, SLC3A2, BTG2, APOA1, PLAT, IL12B, SPARC, PDGFA, ATF3, ATM,
CREBBP, COL4A1, GJA1, CCNB1, UGT1A1, VDAC1, CALR, NQO1, TFRC, CTSD, CYP2C9, CASP6, GSTP1, MYH7, CDK1, SERPINB2, HSF1, ATP1A1, CDK4, ATP5PD, LPL, GSR, YWHAE, MT1A, CKB,
RAF1, ADRB2, STAT3, LAMC2, NPY, IL1RN, CCNA2, MKI67, HSPA8, FLT1, JUNB, FOSB, CCND2, E2F1, GDF15, G6PD, HGF, ASS1, ID2, KLF5, LOX, KLF6, TJP1, ANGPT2, MME,
AQP2, TF, EDNRA, KIFC1, EGFR, CDC25A, FABP4, LAMB3, AKR1C3, XIAP, FOSL1, PPARGC1A, AGTR1, PRKCD, GCLC, CASP1, PRKCB, TIMP3, DCN, GFAP, ANGPT1, HSD11B2, CXCL1, CYP1A2, THBS1,
CDH1, CXCL2, KIF20A, CYP1A1, PLK1, TNC, HSPD1, ITGAM, SMAD2, FOXO1, PDP1, TNFRSF1B, PPP1CA, TXNRD1, WNT5A, ME1, SLC2A1, PRDX6, SOCS3, HPGD, SYP, SELE, CKM, AURKA, ITGA3,
MBP, XBP1, ENO1, F2R, APOE, FKBP4, TRIB3, KRAS, CASP12, AQP3, BDNF, PDIA3, SLC5A3, CLCN3, CHEK1, ATF4, FGF2, ACTB, CREB1, FDFT1, GPT, PMAIP1, PRDX2, NME2, ILK,
MSN, IGF1R, S100A9, PECAM1, APC, ARC, BNIP3L, TRAF6, KCND3, STC2, HIF1A, MDM2, HSP90AA1, COL1A2, AIFM1, CCL20, ABCC5, TNFRSF10B, AKR1C1, HSPA9, ALDH2, DUSP5, RYR2, TH, RGS2,
TNFSF10, PRKCE, TGFBR1, PKM, ABCC4, POR, HADH, SLC30A1, SERPINH1, EEF1A1, TYMS, GPX2, PTK2, ANXA2, CEBPA, MT-CO1, FKBP1A, GAP43, CSF2RA, SRSF1, NOX1, ACACA, SIRT1, GADD45B, MTOR,
ABCF2, MAP2K2, SLC7A11, BIRC2, BDKRB1, CFLAR, OSBPL1A, ANXA3, PYCR1, GEM, BACE1, PRKCA, SRC, UGT1A3, GHR, GCLM, TXNIP, TEK, CCNB2, DIABLO, TACC3, GSTA5, S100A6, UGT1A10, GNB2,
SLC1A4, EDNRB, GAD1, ABCB11, CHEK2, CDKN2A, TSC22D3, IL2RA, SDHB, SLC12A1, COX6A1, VDR, PDGFRA, MAP3K8, ACHE, PTEN, NRP1, UBE2C, SGK1, KCND2, ACTR3, CXCR4, STAT1, OLR1, INS,
CDKN1C, MAP4, CYC1, MGMT, EPHB6, BGLAP, HRAS, HMGB1, HPCAL1, CASP4, ALAS1, SLC16A1, HMGCS2, NR4A2, SLC22A8, GLS, CAV1, TYMP, BIN1, SFXN1, ALDH1A1, SLC22A2, RBM15, EGR2, PDK4,
HDC, IGFBP5, DBF4, STK39, SPSB1, TUBB, PRNP, SCARA3, SAXO6, STIP1, FBXO32, SLC25A1, CDA, SELP, RPS6, PDGFRB, CASP7, CXCL10, NFKBIB, LAMB1, PDGFB, GSTA4, SNCB, CCNE1, PRDX5,
PALLD, KPNB1, CD55, ATF6, SLC20A1, COX5A, ALOX5, SLC25A19, GCNT1, EZR, TNFRSF11B, ITGB1, EPOR, CDC20, MYLK, SAT1, OTUD1, CALD1, IER5, JAK2, CHUK, SOCS5, TSPAN5, ANKRD1, UCHL1,
GLO1, CDKN2C, TNFRSF1A, JAK1, MAP3K5, TRAF2, GH1, ACSL1, ID1, DLST, CYP2E1, ATP5F1B, CSF2, FABP5, TBXAS1, DNMT1, NPHS2, FBLN1, SRM, CKAP2, CCND3, PHB1, CLIC4, UNG, UGT2B7,
GSTM1, SLC25A27, SEMA3B, PPP1R15A, CYP27B1, PEBP1, MCAM, SLC2A4, GPX3, EFNB2, SFXN4, RTN4R, HSP90B1, HDAC1, POSTN, HES1, MFN1, MAP2K4, SLC6A8, SLC25A4, STAT6, CNR1, POMC, CCL5, CRYAB,
SNCA, AXL, UCP3, MFGE8, NOL3, TIMM17B, RTKN, OCLN, TNNI3, HBP1, HOMER1, ITPR1, ARG2, IFRD1, CITED2, UGT1A8, FTL, ARL4C, CPNE8, PRKAB2, ADAM19, ARRDC3, PLAUR, CEBPB, RBL1,
RASD1, ECHS1, GRIN2A, LEPR, HMGCS1, SP1, MAPT, PF4, PGAM1, KLHL24, HINT1, CBR1, RUNX1T1, PHLDA1, TRIB1, AGTR2, PPIA, ODC1, LEF1, ANPEP, REL, CD14, ITGB2, LATS2, CUX1,
ETS2, TK1, UCP2, VCL, SLC12A3, COX17, FKBP1B, OAT, FLNB, RGS16, TAC1, FUBP1, RPSA, CAPN1, CCNA1, AVP, LCAT, ALOX5AP, BSCL2, LHB, LARP4B, KIF23, AGER, PRDX3, DPYSL3,
GFRA2, LTA, COL18A1, PLAU, CD74, JUND, IDO1, STX3, LGALS3, ACTG1, LITAF, CHAC1, NFKB2, CASP2, ATP5PO, TRAF4, TCF7L2, CPT2, TNNT2, PSEN1, NR4A1, GAL, PDIA4, DES, TFAP2A,
MAP2K5, AK3, MAFF, MAP2, PRKCZ, NME1, RUNX2, CD40, GRIN1, IGFBP3, COL6A2, TNFRSF25, NASP, DUSP8, DSC2, PCK2, HERPUD1, CENPF, NGFR, GLUL, MMP7, SLC15A1, BIRC3, CARS1, PER3,
PDIA6, APAF1, IRAK2, ETFB, PABPC1, SMPD1, QSOX1, PTHLH, ERBB3, CHIC2, ATP5PB, ADRB1, TXN, GPNMB, GAS6, FOSL2, ABL1, HRK, COL4A2, SLC22A12, CDK5, KNG1, RAC1, PTK2B, GSTA3,
HAVCR1, ANXA5, TERT, NIBAN1, SPINK5, DUSP6, PHF6, IL1R2, GSTT2, ACO1, INCENP, LDHB, RO60, NFIL3, CALM1, PTH, MAP2K1, PRDX1, KEAP1, CTNNA1, ASNS, IL6ST, CYP1B1, KLF10, NUSAP1,
CSRNP2, IER3, NAPA, MIB1, OBSL1, NCF2, CDC42, S100B, WSB1, VTN, ERN1, ZBTB20, MCM4, MMP12, CCN1, MT3, SRXN1, PRKACA, IRF9, ANXA1, HSD17B4, OAZ1, PLXNA3, INSM1, NACC2,
SPTBN2, TMSB4X, IVNS1ABP, SIK1
